Gene list: PMC8660849-41598 2021 3027 MOESM13 ESM.xlsx-Up GS excl-Supplementary Table 2 Differentially Expressed Genes In STAD Subtypes
Species: Homo sapiens
Database: Enrichr library Rummagene signatures
Study: PMC8660849
Set type: gene sets mined from supplementary tables of open-access papers
Resource: https://rummagene.com/

Labelled up (420):
ITGA5 ENTPD1 ITGA10 PRICKLE1 PLVAP POU2F2 MAGEL2 GPR63 CSGALNACT2 ZNF366 DDHD1 KLF17 TRPV2 IL3RA TUBA3D C1QTNF1 DOCK8 ALDH1A3 L3MBTL3 PAPPA PAG1 TCF4 ITGB1 MAMLD1 MYO1G
SHANK3 PRSS35 COL16A1 BHLHE41 SWAP70 BACH2 CSDC2 ISLR2 EFEMP1 HIVEP3 GRAPL ZNF521 TMC8 ANKRD55 CSGALNACT1 FAM216B ANXA5 GPR68 GGT5 TENM4 WNT2B PAPLN GJA4 FCRL2 CD200
PHLDB1 TTC16 CHST11 NRIP2 LRRK1 GALNT18 FAM124B CCDC88A ALPK2 GREM1 PEAK1 RASAL3 EBF1 CCDC136 MEIS3P2 ERG SNED1 SELL DEPP1 ADCY7 GRAP ARHGEF15 FLT4 NAV1 ANXA2R
IGSF21 LACC1 BHLHE22 FKBP14 TGFB3 RASL10A THSD7B CCDC8 GJA5 CFH CALCRL DUSP10 TMEM158 KCNG2 LRRC37B KCTD12 DOCK11 GLIS2 ADD2 MACF1 HHIPL1 S1PR2 RNASE6 DAB2 TXK
CR1L FADS3 CTSK FLRT2 DOK3 FILIP1L PLXDC2 GXYLT2 SELP ARID5B HEG1 NES ALDH1L2 LY86 CD28 ELMO1 IL31RA ATM GLI1 CD248 LPXN ZFHX4 PTPN7 ARSI ARSB
BEND6 RBMS2 DAZL ADGRA2 DOCK2 DHH AEBP1 ATP8B4 NNMT GAPT FN1 DTX1 MYO5A ADAMTS10 DIPK2B DYNLT5 ACSL4 SCARF2 BPI COL4A3 NTN3 PLXNA4 SHANK1 NGFR CLEC11A
THBS3 TMEM233 SEPTIN4 TSPAN9 KMO ITGB3 CHRDL2 SEMA6B LAT2 DAZ2 GRK3 HSPG2 MEIS3 COL6A6 IGFBP7 TMEM119 FGR SNAI2 CD300LB CCIN THBS1 VAV1 STING1 ENG CBLN4
LOXL1 LHFPL6 MXRA8 CNR2 NREP SPATA9 SIGLEC5 ABCA1 ARHGAP22 ATP10A SPOCK2 WNT5A ALPL NRK DIO2 ADCY4 RIPOR2 HAS2 DSE MAP3K7CL MEIS3P1 HTR2A INPP5D PRG4 C5AR1
THSD1 FAM78B NOVA2 CNTNAP1 MMP2 C1R MMP19 CD93 WDFY4 NCKAP5L CXCR4 ZNF831 COL14A1 CX3CR1 ABCB4 CERCAM PEAR1 ELK3 SOX8 ITGAV RFTN1 TSHZ2 TNC BICC1 P2RX5
PLBD2 NAV3 PIK3CD SFRP2 COL4A2 CR1 GALNTL6 C1S NOG MRC2 ANTXR1 RUBCNL SERPINF1 MSN LMCD1 ROBO1 CEP290 PTPRB LRRC37A3 FZD1 VEGFC THBS4 ANKRD50 HSPA12B SRPX2
FAM167B TNN SH3RF3 TBC1D2B KCND2 PALM2AKAP2 DISC1 FLI1 C1RL DAZ4 DPYSL2 PECAM1 TRIO PIEZO2 MPEG1 TVP23A SGIP1 ADAMTS16 HMCN1 KCND1 ZEB2 KIAA1755 SHISAL2A ORAI2 ARHGDIB
L3HYPDH STK10 TNFSF8 GNA14 LRRC37A HGF IGFBP4 SERPINA9 FBN1 COL15A1 GPR21 BTBD18 NPHS1 PTCH2 PDE4B SH3PXD2B DCX APBA2 IGF1 CMTM3 TNFRSF13C PTCH1 MYBL1 FMNL1 ROBO4
LHFPL2 A2M RASGRF2 TRAM2 ELN NOD1 FAM20C CSF3R PYHIN1 CD22 BCL6B MYOZ3 IGDCC4 PAX5 MMRN2 CR2 CD33 LRRC8C RHCE DPYSL4 SCN4A PCDHGA12 C5AR2 CCR4 LINGO3
CCL22 SIGLEC6 TGFBI VWF ARHGAP30 RUNX3 LHX6 ARHGAP45 WAS TMEM255B HIC1 EDNRA AFAP1L1 NLRP3 AFF2 MNDA LRRC55 FSTL1 TUBA3C SEMA5A THSD7A TLR4 WIPF1 NOTCH3 TRAF1
MYH9 LSAMP KLRG1 CDC42EP3 NXPE2 PLD4 PCOLCE DAZ3 GLI2 CDH5 VGLL3 EBF2 GPR137B SHROOM4 MYH10 ADPRH SIPA1 NTNG2 RASA3 TGFBR1 RASSF2 PPFIA2 GASK1A RAB31 JCAD
ECM2 LRRC37A2 NIBAN3 GFAP SH2D3C PTGIR GPR34 SCUBE3 TEK F2RL3 CRB2 MEOX2 SLC25A53 RHD TFPI2 FAM151B ISLR SIGLEC14 EPHA3 DGKI PRR16 NTM ALDH1B1 HTRA3 FCRL1
IL1R1 LTB ADAM19 PCDH18 DAZ1 HLX SSH2 TLR6 CCN2 STAB1 SORCS2 TIE1 CD37 CUBN ARHGAP25 WDR86 SLCO1C1 PREX2 DRC11 KIRREL1
